microRNA set: OTUD6A
Species: Homo sapiens
Database: miEAA, miRTarBase mature

microRNAs (20):
- hsa-miR-4732-5p
- hsa-miR-4701-5p
- hsa-miR-92a-2-5p
- hsa-miR-588
- hsa-miR-3187-3p
- hsa-miR-4435
- hsa-miR-3149
- hsa-miR-548s
- hsa-miR-92a-3p
- hsa-miR-6832-5p
- hsa-miR-6855-5p
- hsa-miR-129-5p
- hsa-miR-3674
- hsa-miR-3170
- hsa-miR-6742-5p
- hsa-miR-197-3p
- hsa-miR-4781-3p
- hsa-miR-6134
- hsa-miR-4716-5p
- hsa-miR-193b-5p
